NANOG-18358816-MESC-mouse
Mus musculus (genes given as human orthologs), Harmonizome dataset ChEA Transcription Factor Binding Site Profiles

Study: PMID:18358816
Set type: transcription factor binding site profile
Association: gene-transcription factor binding site profile associations from low-throughput or high-throughput transcription factor functional studies
Measurement: association by data aggregation

Genes (1139):
A2M AAAS AANAT AASDHPPT ABCA8 ABCG2 ABHD11 ABHD16A ABHD17C ABHD2 ACKR3 ACOT9 ACP6 ACSBG2 ACTN4 ADAM19 ADAMTS7 ADGRA2 ADIPOR2 ADO ADRA2A ADRB2 AGPAT1 AGTRAP AHCY
AKAP1 AKAP12 AKAP19 ALCAM ALDH1A2 ALDH2 ALG12 ALG13 ALPL AMMECR1L AMPD3 AMT ANGEL2 ANK3 ANKLE2 ANKRD1 ANKRD10 ANKRD52 ANO9 ANP32A AOX1 APOA1 APOA2 AQP11 ARF4
ARFGAP2 ARHGAP12 ARHGAP26 ARID3B ARIH2 ARL6IP5 ARMCX1 ARRB2 ARSA ASNS ASPHD2 ASXL1 ATAD2B ATCAY ATG101 ATG14 ATG2A ATL3 ATP1B1 ATP5IF1 ATP5MC1 ATP6V0A2 ATP8A1 AURKA AURKB
B3GAT3 B3GNT1 B3GNT7 B4GALT1 BACH2 BAG2 BAIAP2 BASP1 BCAR1 BCL2A1 BCL3 BHLHE41 BIRC2 BIRC6 BLNK BLVRA BMERB1 BMI1 BMP4 BORA BORCS7 BPHL BRCA1 BRD2 BRINP3
BRMS1 BRMS1L BRPF1 BTBD9 BTN2A2 BUD23 C15orf62 C17orf67 C9orf152 CABCOCO1 CACNA1C CACNA1E CACNA2D1 CACYBP CALCOCO2 CALHM2 CALY CAMK1G CAPSL CASP3 CASQ2 CBR3 CBX1 CBX5 CBX7
CCDC12 CCDC159 CCDC187 CCDC28A CCDC38 CCDC60 CCDC85A CCKAR CCN2 CCNF CCP110 CCR6 CCT8 CD180 CD24 CD274 CD300LD CD37 CD38 CD3E CD59 CDC25C CDC42EP4 CDC45 CDCA2
CDCA3 CDH20 CDH3 CDHR1 CDIN1 CDK11B CDK5R2 CDK6 CDKN1B CDX1 CELA2A CELSR1 CENPA CEP128 CEP57 CEP70 CERKL CFAP96 CFC1 CHAT CHCHD1 CHCHD3 CHD9 CHEK2 CHML
CHMP1B CHST10 CIPC CITED2 CKAP2L CKS2 CLPB CMKLR2 CNOT10 CNR1 CNTD1 COA3 COBL COL18A1 COL4A2 COMMD3 COPRS COPS4 COPS7B COQ5 COX10 COX20 CPSF4L CREB3 CREG1
CRELD2 CRIPT CRIPTO CSAD CSRP1 CST3 CSTF1 CTBP2 CTC1 CTDSP1 CTNNA1 CUX1 CXXC4 CYB561 CYB561A3 CYB5R5 CYP2U1 DAB1 DAPK1 DAPP1 DBF4 DCAF11 DCTN6 DCUN1D3 DDAH1
DDX56 DEFB1 DENND1B DENND2C DGKE DHPS DHRS3 DIDO1 DIO3 DIXDC1 DKK1 DLL1 DLL3 DLL4 DNAH14 DNAI3 DNAI4 DNAI7 DNAJB6 DNAJC21 DNAJC27 DNAJC30 DNAJC7 DNAJC8 DND1
DNMT3A DOK5 DPPA3 DPYSL3 DPYSL4 DST DUSP12 DUSP6 DYNC1I2 DYRK3 E2F4 ECT2 EDN1 EEF2K EEF2KMT EGF EI24 EID3 EIF2AK3 EIF2B5 EIF3K EIF4A2 EIF4E1B ELAVL2 ELK3
ELMO1 ELOC EMB EMC4 ENAH ENC1 ENO4 ENPP3 EPB41 EPC1 EPC2 EPCAM EPHX2 ERAL1 ERAS ERCC1 ERP44 ESRP1 ETFBKMT ETFRF1 ETV1 ETV5 EVX1 EXOC3L1 EYA1
F11R F13B FAHD2A FAM120C FAM13B FAM162A FAM20B FAM53C FAM76B FAM91A1 FASTKD2 FASTKD4 FBF1 FBP1 FBXL8 FBXO15 FBXO27 FCGR2B FEM1A FGB FGD4 FGF4 FGF5 FGFBP1 FGFR2
FIGN FKBP7 FLAD1 FLCN FLNB FLRT3 FN1 FNDC11 FRAT2 FRS2 FRS3 FRYL FTH1 FTSJ3 FUBP3 FXYD4 FYRD1 FZD10 FZD2 FZD8 G2E3 GABBR1 GABRG1 GAD2 GADD45G
GALNT1 GALNT14 GALR2 GBP1 GBP5 GBX2 GCHFR GCLM GID8 GIPC2 GJA1 GJA9 GJB3 GJB4 GJB5 GLRX2 GLUL GNPNAT1 GNRH1 GOLPH3L GOT1 GP5 GPA33 GPC4 GPD2
GPR139 GPR152 GPR19 GPR83 GRAP2 GRHL3 GRK3 GRSF1 GSC GSR GSTA4 GTF2A1 GTF2H4 GTPBP4 H1-5 H2AC11 H2BC17 H3-3B H3C11 HARS2 HAS2 HAS3 HCK HDAC10 HDGF
HESX1 HEXB HEXIM1 HHIP HIKESHI HINFP HLF HMGCR HMMR HNF4G HNRNPA1 HNRNPDL HNRNPL HOPX HOXB1 HOXB13 HOXD12 HOXD4 HPS1 HS3ST3B1 HS6ST2 HSCB HSD17B11 HSDL2 HSF4
HSP90AA1 HSP90AB1 HTR1B HYAL1 HYAL3 ID1 ID2 IDH1 IDUA IER5 IFFO2 IFITM1 IFITM2 IFITM5 IFNGR2 IFRD1 IFT70A IGF1 IGF2BP3 IGFBP2 IGFBPL1 IL13 IL18RAP IL20RA IL2RG
IL6ST INVS IRF2BPL IRX1 IRX4 IST1 ITGA1 ITGB3BP ITGB6 ITPK1 JARID2 KAT2B KAT7 KATNAL1 KBTBD3 KCNB1 KCNE2 KCNH7 KCNIP2 KCNMB2 KCNRG KCTD9 KDM2B KDM4A KDM5B
KDM8 KHSRP KIFC1 KIFC3 KIT KLF11 KLF2 KLF5 KLF9 KLHDC7A KLK1 KLK7 KLRB1 KMO KMT2B KNG1 KPNB1 KRT1 KRT17 KRT23 KRT85 L3MBTL2 LAMC1 LAMC2 LARGE1
LDB1 LDHB LEFTY2 LENEP LGI1 LHX1 LHX5 LIPH LMAN2 LMBRD2 LMO4 LNPEP LOC646862 LPAR4 LPAR6 LPP LRIF1 LRIG3 LRPAP1 LRRC2 LRRC34 LRRN2 LRRTM3 LURAP1L LY96
LYRM1 LYSMD3 M6PR MACO1 MAL MAN1A1 MAP10 MAP1LC3B MAP3K3 MAP4K1 MAP7 MAPK4 MATCAP1 MAX MB MB21D2 MBP MBTPS2 MCEE MCL1 MCM3 MCTP2 MCTS1 MDH1B MED12
MED19 MEOX2 METTL6 METTL9 MGAT3 MGAT4C MIB2 MIER1 MIF MIMS1 MIX23 MLLT6 MLXIP MMACHC MOB4 MOBP MPHOSPH10 MPHOSPH8 MPLKIP MREG MRPL37 MRPL50 MRPS23 MRRF MS4A10
MSC MSH6 MSLN MSX2 MTA2 MTCL3 MTHFD1 MTMR12 MTRF1L MTSS1 MTUS1 MYBL2 MYCN MYH9 MYO1G MYO5A MZF1 MZT1 N4BP3 NAA80 NABP1 NABP2 NANOG NAT8 NBR1
NCK2 NDC1 NDUFB2 NDUFS5 NDUFS8 NECTIN3 NEFL NEIL2 NEK8 NEURL1 NEUROD1 NEUROG1 NFE2L2 NFE2L3 NFIB NFKBIA NHEJ1 NICN1 NID2 NINJ1 NIT2 NKAIN3 NKAIN4 NKIRAS2 NKX2-2
NKX3-2 NODAL NOLC1 NOSIP NOSTRIN NOTCH4 NPTX2 NQO1 NR0B1 NR3C1 NRAS NRSN1 NSF NSL1 NSMAF NTN1 NUCKS1 NUDCD2 NUDT13 NUFIP2 NUP35 NUP58 OAS1 OAS2 OAZ2
OGT OLFML2A OLIG2 OMA1 OR2A25 OR2B11 OS9 OSR2 OTOP1 OTUD7B OTX2 PACS1 PAK4 PALM2AKAP2 PAM16 PAQR3 PAQR7 PARK7 PARP6 PATJ PATZ1 PAX6 PAX7 PCCB PCDHGA11
PCDHGA9 PCDHGB6 PCDHGB7 PCDHGC4 PCDHGC5 PCGF2 PDCD7 PDE6D PDE6H PDGFA PDGFC PDK1 PDLIM1 PDPK1 PDPN PDYN PEF1 PGAP6 PHACTR1 PHC1 PHF11 PICALM PIDD1 PIGF PIP4K2A
PIPOX PIRT PITPNB PKDCC PKIA PKMYT1 PKN3 PLA2G10 PLA2G4E PLAT PLAUR PLCE1 PLEKHA1 PLEKHA3 PLEKHF1 PLEKHF2 PLEKHG3 PLGRKT PLIN3 PLPP1 PLRG1 PLSCR1 PMPCB PNPLA2 POFUT4
POLG POLR3B PORCN POU2F1 POU5F1 PPHLN1 PPIL2 PPIP5K2 PPM1A PPM1B PPP1R14D PPP1R15B PPP1R1A PPP2R2A PPP2R2B PPP2R5B PPP6R3 PQBP1 PRAP1 PRCC PRIMPOL PRKG2 PRMT8 PRPF3 PRPF31
PRPS1 PRR11 PRR13 PRRG2 PSAT1 PSMB3 PTCH1 PTF1A PTGER2 PTGES PTGFRN PTPN12 PTPN3 PTRH2 R3HDM1 RAB20 RAB38 RAB8A RAD54L RADIL RAE1 RAI1 RAI14 RALGPS2 RALY
RANBP1 RANGAP1 RARG RARS1 RASGRP2 RAX RBBP5 RBBP7 RBFA RBM14 RBM18 RBM41 RBM6 RBMX RCN1 RDX REEP3 REN RERG REST RFX1 RFX4 RGS14 RGS16 RGS20
RHBDD2 RHD RHOF RIF1 RIGI RLIM RMND5B RNF10 RNF13 RNF182 RNF41 RNF5 RNFT2 RNMT ROR1 RPAP1 RPE RPL10 RPL37A RPLP2 RPP25 RPS10 RPS21 RPS26 RTP4
RUNX1T1 RXFP3 RYBP S1PR5 SAA3P SACS SALL1 SALL3 SALL4 SAPCD1 SARS1 SASH1 SASH3 SATB1 SCD SCGB3A1 SCGN SCRT1 SDC2 SDCCAG8 SDHB SEC61G SECISBP2 SELENOH SELENOK
SELENOT SELENOV SEPSECS SERINC5 SERPINB13 SESN3 SEZ6 SFRP1 SFTPD SGK1 SHC1 SHC4 SHCBP1L SHE SHF SHISA2 SHKBP1 SHOC2 SHROOM3 SIN3A SINHCAF SIRPA SKA2 SLC11A1 SLC12A2
SLC12A4 SLC13A2 SLC15A1 SLC18A3 SLC19A3 SLC1A3 SLC20A1 SLC25A1 SLC25A17 SLC25A20 SLC25A21 SLC25A36 SLC25A40 SLC25A5 SLC25A51 SLC27A2 SLC35B4 SLC35F2 SLC39A14 SLC44A4 SLC46A3 SLC5A1 SLC5A11 SLC6A1 SLC6A15
SLC7A3 SLC7A7 SLC7A9 SLC9A2 SLC9B1 SLCO4A1 SMAP2 SMARCAL1 SMARCC2 SMCR8 SMG1 SMNDC1 SMS SNRPN SNUPN SNURF SNX10 SNX12 SNX24 SNX5 SOCS3 SOCS7 SOD2 SOX13 SOX2
SPARC SPARCL1 SPATS1 SPIC SPINDOC SPINK1 SPINT1 SPIRE2 SPMAP1 SPP1 SPRED1 SPRED2 SPRY2 SPRY4 SPSB2 SPTBN2 SRMS SRP14 SRSF11 SSBP3 SSPOP STAC2 STAG1 STAMBPL1 STARD4
STAT2 STEAP4 STK35 STK38 STK40 STMN2 STRM STT3B SULF2 SUMO3 SUSD2 SUSD6 SWT1 SYPL2 SYT14 SYT17 SYT3 TAF1C TAGLN2 TAPBP TARS2 TBC1D13 TBC1D9 TBL1X TBL1XR1
TBX20 TBX3 TBXT TCEA1 TCEA3 TCIRG1 TCL1A TDH TDRD3 TENT2 TERF2 TEX11 TEX264 TEX56P TFAP2A TFAP2C TFAP4 TFCP2L1 TFPI TFPT TGIF1 TGIF2 TGM3 THAP2 THBS2
THNSL2 THY1 TIAL1 TICRR TIMM17B TJP2 TKTL1 TLCD1 TLCD3A TLE3 TLE4 TLE6 TM4SF5 TM9SF3 TMEFF1 TMEM131 TMEM138 TMEM161A TMEM192 TMOD3 TMPRSS11D TMX2 TNFAIP6 TNFAIP8 TNFRSF19
TOMM40L TOMM6 TOP3A TP53BP1 TPD52 TPRKB TRADD TRAK2 TRAP1 TRAPPC13 TRAPPC5 TRIM2 TRIM23 TRIM25 TRIM44 TRIM8 TRMT1L TRMT2A TSPAN14 TSPAN15 TSPAN17 TSPAN9 TTC23 TTC39B TTL
TTLL6 TUBB TUBB2B TUBB3 TUBB4B TUFM TUT1 TWSG1 TXLNG TXNDC5 TXNL4A UBA3 UBB UBE2D3 UBE2O UBXN2A UCK2 UFD1 UFM1 UFSP2 UHRF2 ULK1 UNK UPP1 USP43
USP44 USP48 USP5 UTF1 UTP11 UTS2R VANGL1 VCP VEGFC VIM VLDLR VMP1 VSTM5 WASF3 WDFY3 WDR47 WNT8A WRAP53 WSB2 XPO1 XRN2 YARS2 ZBTB32 ZBTB44 ZC3H3
ZC3HAV1 ZCRB1 ZDHHC14 ZFC3H1 ZFP36L1 ZFP37 ZFP42 ZFP57 ZFR2 ZIC2 ZIC5 ZNF146 ZNF148 ZNF182 ZNF189 ZNF205 ZNF260 ZNF274 ZNF280B ZNF280C ZNF354A ZNF428 ZNF444 ZNF467 ZNF496
ZNF512 ZNF521 ZNF566 ZNF595 ZNF608 ZNF616 ZNF689 ZNF704 ZNF780A ZNF830 ZSCAN10 ZSCAN2 ZSWIM9 ZW10
